Organism: Homo sapiens
Source: Enrichr library Achilles fitness
Set type: genes whose shRNA knockdown changes the fitness of a cancer cell line more than in other lines
Resource: http://www.broadinstitute.org/achilles

Fitness increased (129):
ABCC11 ACSM1 ADAR ADSS2 AIRE ALDH1B1 ALDH9A1 ARPC1B ATF2 ATP1A1 ATP6V0A1 BACH1 BAZ2B BIRC5 BPTF BRD8 CAND1 CCNB1 CD3G CDK13 CIB4 CLCA4 CLDN18 CLIP1 COL4A2
CRYBB1 CRYBB2 CYP21A2 CYP3A4 DDAH1 DDIT4 DDX19B DHX38 DNAJC7 DPF2 DUX4 DUX4L2 DUX4L3 DUX4L5 DUX4L6 DUX4L8 DUX4L9 EEF1A1 EEF2 EGLN1 EIF4A3 EPRS1 EPX ERBIN ETNK1
FAS FBXL5 FBXO24 FGD5 FOXD3 FOXK1 FOXM1 GALNTL5 GDF10 GLE1 HIF1A HLA-DRB1 HNRNPH3 HOXB8 HSPA8 IFNA8 IL4 JDP2 KAT2A KAT2B KCNB2 KCTD10 KIF16B KIR3DX1 KLF5
KMT2C KRTAP23-1 LTB4R MAP3K8 MINK1 MYBPH MYH9 MYO18A NAE1 NLRP3 NPTN NPTX2 NR2F6 OTUD7A PEBP4 PEX11B PPP6C PRPF8 PRRG4 PSMB5 PTGER3 PTPRF RAP2C RAPH1 RNMT
ROCK2 RRAGB RSPH1 SETBP1 SGCB SIX6 SLC10A3 SLC25A23 SOX14 SQOR ST6GALNAC6 SYT13 TAF11 TCEA3 TDRD9 TFCP2L1 TMPRSS13 TP53BP1 TP53RK TRAIP TRRAP U2AF1L4 UBQLN4 USP34 UVRAG
ZC3H18 ZNF227 ZNF500 ZNF775

Fitness decreased (107):
- AHCYL1 (adenosylhomocysteinase like 1)
- ANXA8 (annexin A8)
- ATP6V0E1 (ATPase H+ transporting V0 subunit e1)
- BRCA1 (BRCA1 DNA repair associated)
- BRD2 (bromodomain containing 2)
- CCL21 (C-C motif chemokine ligand 21)
- CCNL1 (cyclin L1)
- CD47 (CD47 molecule)
- CDH5 (cadherin 5)
- CDH6 (cadherin 6)
- CLCN1 (chloride voltage-gated channel 1)
- CLSTN2 (calsyntenin 2)
- COG3 (component of oligomeric golgi complex 3)
- CPAP (centrosome assembly and centriole elongation protein)
- CRNN (cornulin)
- CYP2R1 (cytochrome P450 family 2 subfamily R member 1)
- DGKG (diacylglycerol kinase gamma)
- DLX1 (distal-less homeobox 1)
- EID2 (EP300 interacting inhibitor of differentiation 2)
- EIF2B1 (eukaryotic translation initiation factor 2B subunit alpha)
- EIF2S2 (eukaryotic translation initiation factor 2 subunit beta)
- EIF4E (eukaryotic translation initiation factor 4E)
- EIF4G1 (eukaryotic translation initiation factor 4 gamma 1)
- ENAM (enamelin)
- ENPP2 (ectonucleotide pyrophosphatase/phosphodiesterase 2)
- FGD1 (FYVE, RhoGEF and PH domain containing 1)
- GAP43 (growth associated protein 43)
- GCM1 (GCM transcription factor 1)
- GDPD5 (glycerophosphodiester phosphodiesterase domain containing 5)
- GJB1 (gap junction protein beta 1)
- GNS (glucosamine (N-acetyl)-6-sulfatase)
- H2BW2 (H2B.W histone 2)
- HABP2 (hyaluronan binding protein 2)
- HAS1 (hyaluronan synthase 1)
- HAUS1 (HAUS augmin like complex subunit 1)
- HCCS (holocytochrome c synthase)
- HLX (H2.0 like homeobox)
- HNF1B (HNF1 homeobox B)
- HNF4G (hepatocyte nuclear factor 4 gamma)
- HNRNPH2 (heterogeneous nuclear ribonucleoprotein H2)
- HSPA1B (heat shock protein family A (Hsp70) member 1B)
- HTT (huntingtin)
- IMPG2 (interphotoreceptor matrix proteoglycan 2)
- ISCU (iron-sulfur cluster assembly enzyme)
- ITGAV (integrin subunit alpha V)
- KAT5 (lysine acetyltransferase 5)
- KCNA6 (potassium voltage-gated channel subfamily A member 6)
- LPAR4 (lysophosphatidic acid receptor 4)
- MARCO (macrophage receptor with collagenous structure)
- MARK3 (microtubule affinity regulating kinase 3)
- MCM6 (minichromosome maintenance complex component 6)
- MDM4 (MDM4 regulator of p53)
- MUC7 (mucin 7, secreted)
- MYO1A (myosin IA)
- NES (nestin)
- NFRKB (nuclear factor related to kappaB binding protein)
- NOP16 (NOP16 nucleolar protein)
- NPRL2 (NPR2 like, GATOR1 complex subunit)
- NR3C2 (nuclear receptor subfamily 3 group C member 2)
- NTRK3 (neurotrophic receptor tyrosine kinase 3)
- NUMB (NUMB endocytic adaptor protein)
- OR1B1 (olfactory receptor family 1 subfamily B member 1)
- OR2T33 (olfactory receptor family 2 subfamily T member 33)
- OR2T8 (olfactory receptor family 2 subfamily T member 8)
- OR51F2 (olfactory receptor family 51 subfamily F member 2)
- OSR1 (odd-skipped related transcription factor 1)
- OXCT2 (3-oxoacid CoA-transferase 2)
- PAN2 (poly(A) specific ribonuclease subunit PAN2)
- PARP16 (poly(ADP-ribose) polymerase family member 16)
- PAX8 (paired box 8)
- PHF6 (PHD finger protein 6)
- PKMYT1 (protein kinase, membrane associated tyrosine/threonine 1)
- PLCB2 (phospholipase C beta 2)
- POLE2 (DNA polymerase epsilon 2, accessory subunit)
- POM121C (POM121 transmembrane nucleoporin C)
- POU2AF1 (POU class 2 homeobox associating factor 1)
- PPTC7 (protein phosphatase targeting COQ7)
- PRDM4 (PR/SET domain 4)
- PTER (phosphotriesterase related)
- PTPN11 (protein tyrosine phosphatase non-receptor type 11)
- RAB1B (RAB1B, member RAS oncogene family)
- RIMS3 (regulating synaptic membrane exocytosis 3)
- RNF217 (ring finger protein 217)
- RPL36A-HNRNPH2 (RPL36A-HNRNPH2 readthrough)
- SCYL3 (SCY1 like pseudokinase 3)
- SERTAD3 (SERTA domain containing 3)
- SGPP1 (sphingosine-1-phosphate phosphatase 1)
- SLC18A2 (solute carrier family 18 member A2)
- SLC30A8 (solute carrier family 30 member 8)
- SLC9A2 (solute carrier family 9 member A2)
- SUZ12 (SUZ12 polycomb repressive complex 2 subunit)
- TBC1D2B (TBC1 domain family member 2B)
- TIMM8A (translocase of inner mitochondrial membrane 8A)
- TNS1 (tensin 1)
- TOM1 (target of myb1 membrane trafficking protein)
- TPST2 (tyrosylprotein sulfotransferase 2)
- TRIM13 (tripartite motif containing 13)
- TULP3 (TUB like protein 3)
- TXNRD1 (thioredoxin reductase 1)
- UMODL1 (uromodulin like 1)
- UQCRQ (ubiquinol-cytochrome c reductase complex III subunit VII)
- WFDC11 (WAP four-disulfide core domain 11)
- YWHAQ (tyrosine 3-monooxygenase/tryptophan 5-monooxygenase activation protein theta)
- ZBTB40 (zinc finger and BTB domain containing 40)
- ZMIZ1 (zinc finger MIZ-type containing 1)
- ZNF773 (zinc finger protein 773)
- ZZEF1 (zinc finger ZZ-type and EF-hand domain containing 1)

Gene list: SLR23-kidney
